# Integrated Pancreatic Cancer Pathway(Homo sapiens)

Organism: Homo sapiens
Source: Harmonizome dataset WikiPathways Pathways 2014
Set type: pathway

Genes (195):
PTEN, TOP2A, MAP3K5, DAXX, BAD, PIK3CA, FASLG, ACHE, MAPK7, PCNA, EGF, AKT1, NTRK1, BRCA1, MIR3191, STK11, CDC25C, IGFBP3, CREB1, CASP12, BBC3, FGFR1, FTL, TOP1, POLA1,
PTTG1, FADD, EP300, INHBA, CCND1, CASP10, CDKN2B, TRAF2, PLA2G4A, HSP90AB1, CREBBP, BAX, JUN, NODAL, NFKBIA, FKBP1B, FKBP1A, PDK1, CDKN1B, STAT1, BDNF, TGFB1, CCNA2, MAPK1, FKBP3,
BCL2, ATM, RBL1, RARB, RB1CC1, PLK1, PRKCA, BRF1, PML, EGFR, GSK3A, PAK1, APP, NOXA1, MST1, ESR2, THBS1, MAPK8, KRAS, GRB2, CD82, FGF2, MAP3K4, TBP, IL3,
RAD50, POLR1A, CAMK2A, SRC, CASP8, MRE11, SHH, HNF4A, JUND, MAP2K1, CHEK1, CST3, PPP1R13L, MDM2, PTGS2, TFF1, RHEB, FST, PRKAA2, NME1, CASP7, NTF3, CASP9, TYMS, TNFRSF1A,
APAF1, AR, BUB1B, DAG1, ESR1, TP53BP2, APC, MYT1, STMN1, CHEK2, RAF1, WRN, RAD51, SP1, MAPK9, CAMP, MNAT1, PIAS1, IL1R1, CDK2, CAB39, BLM, DFFA, LTBP1, IAPP,
CASP3, SMAD2, AGPAT2, PLN, WT1, SERPINB10, MIR3190, E2F1, GADD45A, BRCA2, ANXA1, GPRC5A, SMAD6, DCC, RAP1A, NCK1, PITX2, FAS, MAPK14, PDGFA, RXRA, FGF1, STAT5A, MAPT, NT5C1A,
MIR3620, TP53, TNF, CRK, VEGFA, E2F4, CDK4, LIG1, EGR1, RARA, CHUK, MAPK4, HPGDS, RAPGEF3, PDGFRA, AGA, CAPN1, EIF2AK2, ERBB2, CCNE1, DFFB, SOS1, ABCB1, SMO, CDKN1A,
MYC, ABL1, RAC1, SIRT1, IGF1, RRM1, CTNNB1, SMAD4, EZH2, BID, LEFTY1, TGFBR1, JUNB, GTF2A2, MAPK3, HDAC8, NFKB1, ARF1, RAD52, IL11

Link: http://www.wikipathways.org/instance/WP2377_r80437
